Organism: Xenopus laevis
Source: Gene Ontology annotations
Aspect: biological process
Evidence codes: ISS sequence or structural similarity

Genes annotated directly (2):
- ssbp1.L (single-stranded DNA binding protein 1, mitochondrial L homeolog): acts upstream of or within, ISS
- ssbp1.S (single-stranded DNA binding protein 1, mitochondrial S homeolog): acts upstream of or within, ISS

GO term: positive regulation of mitochondrial DNA replication
Any process that increases the rate, frequency or extent of the process in which new strands of DNA are synthesized in the mitochondrion.
Identifier: GO:0090297
Parent terms: is a regulation of mitochondrial DNA replication; is a positive regulation of mitochondrial DNA metabolic process; is a positive regulation of DNA-templated DNA replication
Regulates: positively regulates mitochondrial DNA replication
